Gene set: Horsepox virus HSPV168
Species: Homo sapiens
Database: Enrichr library Virus-Host PPI P-HIPSTer 2020
Set type: human proteins that interact, or are predicted to interact, with a virus or viral protein
Resource: http://phipster.org/

Genes (16):
APP, ATM, BAG3, BRCA1, EP300, GRB2, SFN, SRC, STAT1, STAT3, YWHAB, YWHAE, YWHAG, YWHAH, YWHAQ, YWHAZ
